Gene list: mantle zone of r2BM
Species: Mus musculus (genes given as human orthologs)
Database: Harmonizome dataset Allen Brain Atlas Adult Mouse Brain Tissue Gene Expression Profiles
Set type: tissue
Association: gene-tissue associations by differential expression of gene across tissues
Measurement: gene expression by in situ hybridization

High expression (231):
RLN3, SPTLC3, C1QB, OR2T8, RNF152, AMBN, TRIM59, NR1H4, BCKDHB, NECAP1, ST3GAL3, ALDOC, PDGFRL, TSSK4, TESPA1, TXNL4A, PCMTD1, PPM1A, CISH, FGD5, RAB30, CORIN, FAM124B, FGFR4, AP3S2,
CA13, MNS1, SEC24A, ZSCAN10, KLHDC8A, AKAP8, ANKRD24, EEF1D, IFT70B, FAM8A1, PGGHG, KIF26A, UBL3, ROPN1L, GLRB, SLC17A8, ACSL5, ORAI1, GLS, SLC22A3, CDH23, SACK1D, RAB5A, NSUN4, TPH2,
HR, PFKFB2, INSL6, PEPD, ACRBP, ITGB5, UBE2J1, TFF3, OPTN, IQCJ, VPS52, NDUFB9, MAPK13, MCRIP1, RASSF1, ELMO1, ITSN1, USP48, PGM3, SNRPD2, MRPL35, ERMP1, CA3, NSUN6, RAF1,
USP39, HCAR2, GNAT2, CLIC6, NANOG, ANKS3, OSBPL5, EMX2, OR13C8, BRMS1L, GMPS, SOX5, VSNL1, KRT16, TWIST2, NME5, OR1L8, SPAG4, HAPLN2, COG5, DDX47, DNAJC1, YWHAE, SEMA4C, BAP1,
RNF166, FAM78B, CHP1, SLC7A13, DDIAS, CSTB, DNLZ, SRGAP3, ATP6V1B2, PRPF40B, POU2AF3, LTN1, NDOR1, PBDC1, TAS2R7, IL1RAPL2, NYX, MKKS, FCF1, SYNJ1, ENPP5, FGFR1, CCDC124, SPAST, TMEM127,
ODF4, AMD1, KRTCAP2, YARS1, RELA, SLC6A4, SLC5A1, EIF2B3, FAN1, CHCHD5, MSTO1, PTPN7, COPA, LTAP1, SRFBP1, B3GAT3, FBXO3, KDM2B, SLC39A7, CD36, PHKB, STAT6, MED19, EMD, KLHDC3,
PPP4R1, SDCBP, RUSC2, SPTSSB, ATAD3A, GPHN, COMTD1, OR4Q3, WEE1, ANXA4, WDFY3, TMEM165, CBFA2T2, ALLC, PRSS56, COPG1, CLCA2, WWP2, STK39, TCN2, OTOR, LYNX1, RMI1, TLL1, DENND5A,
ZNF202, FBP2, SMAD5, MMACHC, TMEM106B, ZSCAN29, CRAT, VCAM1, AP3B1, MINPP1, FNDC8, PPP1R3D, DCC, CLEC4D, GPR37, EMC6, PIK3R4, SLC16A9, GUCY2F, SDAD1, OR56A3, RAB11A, ATG9B, TONSL, A1BG,
CSTF2, TBXAS1, MCCC1, ADH1C, SLC25A17, GLTPD2, SLC31A1, KPNA1, TUBGCP3, PDCD6, ZRANB1, FAM163A, VPS29, SH2D7, AMPD3, MED21, PCDHAC1, MTRFR, CAPZA1, PLOD2, DDX3X, AGPAT3, SCRIB, RPGRIP1L, AMTN,
NMB, MYOM3, POLR3A, TRMT112, RASSF4, NUDT22

Low expression (229):
DHRS7B, TRIM45, SLC16A7, GPR156, TAS2R10, MTX1, GDPGP1, RCCD1, APOA1, TMEM202, GFER, PDE8B, POU4F2, CCDC122, CNKSR1, TTC13, NSMCE4A, CPB1, TTC28, HPD, TDRD6, OBP2B, CCDC57, ICAM5, SLC22A16,
GNRH1, LYG2, SLCO4C1, CCDC154, FAIM, BSND, SEPTIN12, WNT10A, CCDC175, SPMIP8, SH3TC2, MYBPC1, LHX2, SCUBE2, INSM1, PCGF5, STKLD1, KCNK5, IL5RA, CCDC182, HOXB9, LRRC8B, VEGFC, PPIL4, KCNK4,
PFKFB1, FSTL4, CEP57, PHF21A, ADAMTS13, MCOLN2, OR7C2, ORAI3, OR6F1, PRSS46P, ATP4B, DDX54, PRELID2, DBX2, SESN2, ERP27, CALHM6, CHRNG, PRR15L, SMO, FCGBP, ANG, FIGLA, KRT39, TNNI2,
ANGEL1, CFAP96, ENAM, MMP1, XPA, RASL10A, VSIG4, CEP57L1, XYLB, GBGT1, MERTK, DYTN, SORCS2, SACK1A, PLPP5, KCNG1, LCP2, ZC3H3, MYBPC3, LPAR4, KCTD13, OXNAD1, FBXO47, CRTC1, HERPUD2,
TRAPPC6A, MOS, DAZ2, PCDH8, RBM22, ACTL7A, CCDC73, SRA1, LTBR, GMEB2, PEX11G, SPATA4, STAC, PXDN, DGKI, TOMM40, RAB3D, TET3, GRXCR1, HRH3, TSLIG2, TMEM42, MSTN, PPP1R3G, CBLIF,
ACVR2B, OXT, FBXO6, OSMR, MRPL38, PCK2, DNAJC28, CLDN19, LSM1, TSLIG3A, GINS3, MMD, EPC2, MAN2A2, DOT1L, MED25, MMP10, FEZF2, EVPL, ERAS, MEF2A, SLC41A1, DRP2, COX7A1, PHRF1,
CABYR, ACAP3, LRP4, NDST3, DHX32, POR, H2AZ2, DPYD, NLRP4, ECD, FANCD2, UGGT2, G2E3, CSAD, IL18R1, RAMP3, SERPINB9, C1orf53, STPG3, GABRA5, CFAP57, RRP9, CCR5, COL7A1, RASAL3,
MCUB, ARL13B, VCPKMT, ESRP1, SLC28A1, GPR137C, SLC12A9, CRYGB, FIRRM, MFAP5, METTL4, TBC1D22B, CSE1L, CCDC12, ADAM21, C11orf68, CEL, CNBP, AP4S1, CA7, SHROOM4, OPN1SW, TAS2R31, ROBO2, DLC1,
TEN1, ZBTB33, UHRF2, STYK1, KLK12, NOC4L, IL17RD, LINGO3, ZDHHC2, XKR4, C19orf67, ZFAND1, HBEGF, CLHC1, PTPRT, SLCO2B1, LGSN, POLR1F, GEMIN8, ZNF287, SERTAD1, TIPE2, KIF6, ASRGL1, FYRD1,
ZNF580, DSCC1, TARDBP, CFAP90
